Structure: proximal medullary amacrine neuron Pm8
Species: Drosophila melanogaster
Database: Alliance of Genome Resources curated wild-type expression
Description: Proximal medullary amacrine neuron that enters the proximal surface of the medulla without branching and forms a broad terminal arbor with mixed morphology terminals mainly in medulla layer M9 (Fischbach and Dittrich, 1989).
Identifier: FBbt:00003834
Synonyms: Pm07; Pm1a; Pm8; proximal medullary amacrine neuron Pm1a
Parent terms: is a adult optic lobe neuron; is a proximal medullary amacrine neuron

Genes expressed here (1):
- ChAT (Choline acetyltransferase): (adult stage, in situ reporter) PMID:21120933
